GO term: positive regulation of adherens junction organization
Species: Homo sapiens
Database: Gene Ontology annotations
Description: Any process that activates or increases the frequency, rate or extent of adherens junction organization.
Identifier: GO:1903393
Synonyms: positive regulation of adherens junction assembly and maintenance; positive regulation of adherens junction organisation; up regulation of adherens junction assembly and maintenance; up regulation of adherens junction organisation; up regulation of adherens junction organization; up-regulation of adherens junction assembly and maintenance
Parent terms: is a positive regulation of cellular component organization; is a regulation of adherens junction organization
Regulates: positively regulates adherens junction organization
Aspect: biological process
Evidence codes: IBA biological aspect of ancestor; IDA direct assay; IMP mutant phenotype

Genes annotated directly (2):
- PTPN23 (protein tyrosine phosphatase non-receptor type 23): involved in, IMP PMID:21724833
- ADD1 (adducin 1): involved in, IDA PMID:25978380; IBA
